Organism: Homo sapiens
Source: CellMarker 2.0
Tissue: Nasal mucosa
Condition: normal

Marker genes (1):
- DCX (doublecortin): experiment (PMID 32817004)

Cell type: Immature olfactory neuron, Nasal mucosa
Papers: Elevated ACE-2 expression in the olfactory neuroepithelium: implications for anosmia and upper respiratory SARS-CoV-2 entry and replication. The European respiratory journal 2020 (PMID 32817004)
